Organism: Homo sapiens
Source: Harmonizome dataset CTD Gene-Chemical Interactions
Set type: chemical
Association: gene-chemical associations by manual literature curation
Measurement: association by literature curation

Genes (7):
BAX BID CASP3 CASP8 CASP9 CCND1 MCL1

Gene list: clavulone II
A clavulone that has formula C25H34O7. (Chemical Entities of Biological Interest Ontology, CHEBI_34643)
Link: http://ctdbase.org/detail.go?type=chem&acc=C057741
